Organism: Caenorhabditis elegans
Source: WormBase anatomy annotations

Genes expressed here (130):
- kqt-3 (Potassium voltage-gated channel subfamily KQT member 1): WBPaper00025059 | enriched, WBPaper00065841
- ins-35 (INSulin related): WBPaper00045617 | enriched, WBPaper00061340
- mxl-3 (Protein mxl-3): WBPaper00042295
- egl-4 (cGMP-dependent protein kinase;cGMP-dependent protein kinase egl-4): WBPaper00005774; WBPaper00036052
- ace-2 (Carboxylic ester hydrolase): WBPaper00006040
- mec-2 (Band 7 domain-containing protein;Mechanosensory protein 2): WBPaper00062197
- nsy-1 (Mitogen-activated protein kinase kinase kinase nsy-1;mitogen-activated protein kinase kinase kinase): WBPaper00004669; WBPaper00024676
- slo-1 (BK channel;Calcium-activated potassium channel slo-1): WBPaper00049114
- nhr-36 (Nuclear hormone receptor E75): WBPaper00024671 | enriched, WBPaper00061340; WBPaper00065841
- srab-16 (Serpentine Receptor, class AB (Class A-like);Transposase): WBPaper00035482 | enriched, WBPaper00061340; WBPaper00065841
- tbb-4 (Tubulin beta-4 chain): WBPaper00036195
- hpl-2 (Chromobox protein homolog hpl-2): WBPaper00044120
- gpa-2 (Guanine nucleotide-binding protein alpha-2 subunit): WBPaper00002707; WBPaper00024365
- nphp-2 (ANK_REP_REGION domain-containing protein): WBPaper00046152
- unc-104 (Kinesin-like protein unc-104): WBPaper00039901
- osm-9 (Ion transport domain-containing protein): WBPaper00002930
- osm-6 (Intraflagellar transport protein 52 C-terminal domain-containing protein): WBPaper00002980 | enriched, WBPaper00061340
- kin-29 (Serine/threonine-protein kinase kin-29): WBPaper00005098
- olrn-1 (G_PROTEIN_RECEP_F1_2 domain-containing protein): WBPaper00031175 | enriched, WBPaper00061340
- ttx-7 (Inositol monophosphatase ttx-7): WBPaper00028886
- odr-3 (Guanine nucleotide-binding protein alpha-17 subunit): WBPaper00002917; WBPaper00002996; WBPaper00024365 | enriched, WBPaper00061340; WBPaper00065841
- dsc-1 (Homeobox protein dsc-1): WBPaper00026870; WBPaper00035424 | enriched, WBPaper00065841
- ncx-4 (Sodium/calcium exchanger membrane region domain-containing protein): WBPaper00043925 | enriched, WBPaper00061340
- sri-14 (Serpentine Receptor, class I): WBPaper00045214
- unc-2 (Voltage-dependent calcium channel type A subunit alpha-1): WBPaper00006005; WBPaper00049114
- imb-2 (Importin N-terminal domain-containing protein): WBPaper00058960
- tmc-1 (Transmembrane channel-like protein 1): uncertain, WBPaper00041946
- pkc-2 (Protein kinase C;Protein kinase C-like 2): WBPaper00051513
- elt-2 (Transcription factor elt-2): WBPaper00032896
- pitp-1 (DDHD domain-containing protein): WBPaper00038331
- gpa-13 (Guanine nucleotide-binding protein alpha-13 subunit): WBPaper00003465; WBPaper00024365; WBPaper00060815 | enriched, WBPaper00061340; WBPaper00065841
- ins-22 (putative insulin-like peptide alpha-type 2): WBPaper00035424 | enriched, WBPaper00065841
- tba-9 (Tubulin alpha chain): WBPaper00036195
- calf-1 (CAlcium channel Localization Factor): WBPaper00035163
- mgl-3 (G-protein coupled receptors family 3 profile domain-containing protein): WBPaper00032082; WBPaper00060815
- aho-3 (Alpha/beta hydrolase domain-containing protein aho-3): WBPaper00040997
- gcy-12 (Receptor-type guanylate cyclase gcy-12): WBPaper00048635
- tax-2 (Cyclic nucleotide-binding domain-containing protein): WBPaper00002584; WBPaper00060815 | enriched, WBPaper00061340; WBPaper00065841
- egl-19 (Voltage-dependent L-type calcium channel subunit alpha): WBPaper00049114
- tbx-2 (T-box protein 2): WBPaper00006381
- slo-2 (RCK N-terminal domain-containing protein): WBPaper00049114 | enriched, WBPaper00061340
- unc-43 (Calcium/calmodulin-dependent protein kinase II association-domain domain-containing protein;Calcium/calmodulin-dependent protein kinase type II): WBPaper00024676 | enriched, WBPaper00061340
- osm-3 (Osmotic avoidance abnormal protein 3): WBPaper00027116
- tax-4 (Cyclic nucleotide-gated channel): WBPaper00002585 | enriched, WBPaper00061340; WBPaper00065841
- egl-30 (Guanine nucleotide-binding protein subunit alpha): WBPaper00041990
- shn-1 (Protein shank): WBPaper00024671
- oig-8 (Ig-like domain-containing protein): WBPaper00051345 | enriched, WBPaper00061340; WBPaper00065841
- che-7 (Innexin): WBPaper00059067 | enriched, WBPaper00061340
- flp-4 (FMRF-Like Peptide): WBPaper00024197
- clh-1 (CBS domain-containing protein): WBPaper00060925
- arrd-4 (Arrestin C-terminal-like domain-containing protein): WBPaper00060815; WBPaper00024994 | enriched, WBPaper00061340
- odr-4 (Odorant response abnormal protein 4): WBPaper00003063; WBPaper00044965 | enriched, WBPaper00061340
- mir-124 (ncRNA): WBPaper00035973
- odr-1 (guanylate cyclase): WBPaper00061101; WBPaper00002839; WBPaper00003980; 2 more | enriched, WBPaper00061340; WBPaper00065841
- sre-4 (Serpentine Receptor, class E (Epsilon)): WBPaper00035424; WBPaper00053510
- srj-22 (Serpentine Receptor, class J): WBPaper00053510
- arcp-1 (ANK_REP_REGION domain-containing protein): WBPaper00058877 | enriched, WBPaper00061340; WBPaper00065841
- wrn-1 (ATP-dependent helicase wrn-1): WBPaper00061101
- ceh-36 (Homeobox protein ceh-36): WBPaper00006146; WBPaper00006394; WBPaper00028430 | enriched, WBPaper00061340; WBPaper00065841
- rgs-3 (RGS domain-containing protein;Regulator of G-protein signaling rgs-3): WBPaper00028963 | enriched, WBPaper00061340; WBPaper00065841
- vdac-1 (putative voltage-dependent anion-selective channel): WBPaper00048416
- ncs-1 (Neuronal calcium sensor 1): WBPaper00004666; WBPaper00050713 | enriched, WBPaper00061340
- srt-41 (Serpentine Receptor, class T): WBPaper00053388 | enriched, WBPaper00065841
- odr-8 (Ufm1-specific protease): WBPaper00044965
- mir-34 (ncRNA): WBPaper00050488
- nlp-1 (Neuropeptide-like protein 1): WBPaper00004975 | enriched, WBPaper00061340; WBPaper00065841
- daf-11 (Receptor-type guanylate cyclase daf-11;guanylate cyclase): WBPaper00003992; WBPaper00059441 | enriched, WBPaper00061340; WBPaper00065841
- age-1 (Phosphatidylinositol 3-kinase age-1): WBPaper00041188
- npr-15 (Neuropeptide receptor 15): WBPaper00040457
- ins-32 (INSulin related): WBPaper00035424
- nrde-3 (Nuclear RNAi defective-3 protein): WBPaper00044120
- srtx-1 (G-protein coupled receptors family 1 profile domain-containing protein): WBPaper00024671 | enriched, WBPaper00061340
- rdl-1 (Rentinal Degeneration 3-Like): WBPaper00053500 | enriched, WBPaper00061340; WBPaper00065841
- dac-1 (Dachshund homolog dac-1): WBPaper00024671 | enriched, WBPaper00065841
- nsy-7 (Transcription factor nsy-7): WBPaper00032896; WBPaper00058960 | enriched, WBPaper00065841
- tax-6 (Serine/threonine-protein phosphatase 2B catalytic subunit): WBPaper00005148 | enriched, WBPaper00061340
- arr-1 (Beta-arrestin arr-1): WBPaper00025173
- mut-7 (Exonuclease mut-7): WBPaper00044120
- cank-26 (Cilia- and flagella-associated protein 157): WBPaper00024994
- eat-4 (Major facilitator superfamily (MFS) profile domain-containing protein;putative vesicular glutamate transporter eat-4): WBPaper00038117; WBPaper00044482; WBPaper00060815
- gcy-29 (Receptor-type guanylate cyclase gcy-29): WBPaper00024671; WBPaper00027174
- cng-3 (Cyclic nucleotide-binding domain-containing protein): WBPaper00060815; WBPaper00024571; WBPaper00043992; 1 more | enriched, WBPaper00065841
- srsx-3 (G-protein coupled receptors family 1 profile domain-containing protein): WBPaper00024671; WBPaper00032896 | enriched, WBPaper00065841
- mls-2 (Homeobox protein mls-2): WBPaper00035929
- pkc-1 (Protein kinase C;Protein kinase C-like 1B): WBPaper00025220
- che-6 (Cyclic nucleotide-binding domain-containing protein): WBPaper00043992 | enriched, WBPaper00061340
- egl-1 (Programmed cell death activator egl-1): enriched, WBPaper00065841 | uncertain, WBPaper00057346
- sra-13 (Serpentine receptor class alpha-13): WBPaper00005965
- str-199 (Serpentine receptor class r-10): WBPaper00035424
- daf-41 (Co-chaperone protein daf-41): WBPaper00046600 | enriched, WBPaper00061340
- die-1 (C2H2-type domain-containing protein): WBPaper00024291
- ins-26 (INSulin related): WBPaper00035424; WBPaper00045617 | enriched, WBPaper00065841
- nsy-4 (Clc-like protein): WBPaper00028384
- kap-1 (Kinesin-associated protein): WBPaper00027116
- plc-1 (1-phosphatidylinositol 4,5-bisphosphate phosphodiesterase epsilon-1;Phosphoinositide phospholipase C): WBPaper00043994
- coel-1 (Tubulin-specific chaperone cofactor E-like protein): WBPaper00044287
- spp-9 (Saposin B-type domain-containing protein): WBPaper00060063
- nlp-7 (Neuropeptide-like protein 7): WBPaper00024671 | enriched, WBPaper00061340; WBPaper00065841
- nlp-57 (Neuropeptide-Like Protein): WBPaper00035424
- srbc-48 (G-protein coupled receptors family 1 profile domain-containing protein): WBPaper00059664
- srd-17 (Serpentine Receptor, class D (Delta)): WBPaper00045214
- pef-1 (Serine/threonine-protein phosphatase with EF-hands pef-1): WBPaper00004766 | enriched, WBPaper00061340; WBPaper00065841
- mir-71 (ncRNA): WBPaper00041411; WBPaper00058595
- crh-1 (CREB homolog crh-1): WBPaper00050225
- kvs-1 (BTB domain-containing protein): WBPaper00005801
- egl-2 (Potassium voltage-gated channel protein eag): WBPaper00003771
- riok-1 (Serine/threonine-protein kinase RIO1): WBPaper00045385
- sax-7 (Fibronectin type-III domain-containing protein;Neuroglian): WBPaper00055062
- dkf-2 (Serine/threonine-protein kinase dkf-2): WBPaper00035080 | enriched, WBPaper00061340
- ins-39 (INSulin related): WBPaper00066807
- nssp-62 (Neuropeptide-Like Protein): WBPaper00035424 | enriched, WBPaper00065841
- str-2 (Serpentine receptor class r-10): WBPaper00003760; WBPaper00004878; WBPaper00028339; 2 more | enriched, WBPaper00065841
- mps-1 (MiRP K channel accessory Subunit): WBPaper00005801 | enriched, WBPaper00065841
- daf-25 (Dauer abnormal formation protein 25): WBPaper00037836
- tir-1 (ADP-ribosyl cyclase/cyclic ADP-ribose hydrolase;NAD(+) hydrolase tir-1;Sterile alpha and TIR motif-containing protein 1): WBPaper00024676; WBPaper00058595
- srr-9 (Gustatory receptor): uncertain, WBPaper00053510
- C39D10.5 ('chromo' domain containing protein): WBPaper00035424 | enriched, WBPaper00061340; WBPaper00065841
- gcy-14 (Receptor-type guanylate cyclase gcy-14): WBPaper00027174
- fozi-1 (Formin-homology and zinc finger domains protein 1): WBPaper00028375
- srj-21 (Serpentine Receptor, class J): WBPaper00053510
- lin-4 (ncRNA): WBPaper00041184
- bra-1 (MYND-type domain-containing protein): WBPaper00004784 | enriched, WBPaper00065841
- gpa-18 (G Protein, Alpha subunit): WBPaper00060815 | enriched, WBPaper00065841
- inx-19 (Innexin-19): WBPaper00029404; WBPaper00041675 | enriched, WBPaper00061340
- gpa-3 (Guanine nucleotide-binding protein alpha-3 subunit): WBPaper00024365 | enriched, WBPaper00065841
- ncr-1 (NPC intracellular cholesterol transporter 1 homolog 1): WBPaper00024550
- sox-2 (HMG box domain-containing protein;Transcription factor sox-2): WBPaper00047042; WBPaper00048517; WBPaper00058960 | enriched, WBPaper00061340; WBPaper00065841
- tyra-3 (G-protein coupled receptors family 1 profile domain-containing protein): uncertain, WBPaper00038234
- gcy-20 (Receptor-type guanylate cyclase gcy-20): WBPaper00027174 | enriched, WBPaper00065841
- cng-2 (Cyclic nucleotide-binding domain-containing protein): WBPaper00043992 | enriched, WBPaper00061340

Genes expressed here: WBPaper00024994 | enriched, WBPaper00061340 (4):
jbts-14 Y55D5A.1 nphp-1 K07C11.10

Genes expressed here: enriched, WBPaper00061340 (213):
mbr-1, dylt-2, cab-1, nhr-197, bbs-9, ceph-41, F59B10.2, che-13, ZK813.5, F48E8.8, gei-3, T23B3.2, zig-8, gcy-9, pde-1, tbc-18, F48E3.9, F59C12.3, egl-13, dpf-2, M01D1.12, fbxa-157, T21C9.11, dyf-3, Y38H6C.4,
ZK682.7, C35E7.2, dyf-6, F18E9.1, F30A10.15, arrd-6, ZC196.4, guk-1, T02G5.3, clc-24, his-37, cul-6, glb-25, fbxc-53, npr-8, rip-1, B0416.4, famh-161, C03C10.5, gst-40, K06A4.2, R05D7.3, tctn-1, H10D18.1, ccep-290,
nhr-21, bbs-5, C37C3.11, F53B1.3, bbs-8, daf-19, C30E1.8, T05G5.5, osm-12, C44B11.1, mks-1, Y17D7B.10, bbs-4, arl-13, cal-2, F53G12.4, nssp-19, C16D2.1, lgc-20, C01H6.3, nhr-105, npr-18, klp-13, ift-139, cutl-15,
glb-7, C43H6.6, dyf-18, osm-5, ncs-6, nhr-52, unc-36, egl-3, T21C9.13, tmem-107, F10E9.1, mksr-2, dyf-19, T14B1.1, F59G1.4, snt-4, maph-9, ceh-57, nphp-4, F55A4.3, fbxb-19, mks-6, srg-7, T05E7.1, che-2,
tmem-218, best-22, C50B8.4, Y37F4.2, xbx-1, Y57G11C.5, pcdr-1, aex-2, lntl-1, T09A5.14, ift-20, ida-1, dma-1, T10B5.4, B0457.6, str-198, K04F10.2, bbs-2, E02A10.3, C04A11.2, F20D6.8, R01H2.8, Y37D8A.4, lgc-40, ZC13.2,
C46C11.3, M03B6.1, tmem-231, fbxb-114, hlh-10, rft-1, tmem-138, F55D12.1, hot-2, ift-81, Y47G6A.32, F38E11.6, unc-119, tmem-17, T10H9.1, F09F9.5, rpi-1, mksr-1, bli-5, ceh-54, nhr-258, srr-4, K07C11.7, dmd-10, K02B12.2,
mks-3, B0207.2, arl-3, ensa-1, C35D10.12, C44C10.5, nlp-68, spp-22, ZK973.9, C06E2.1, F53B7.4, T01D3.3, nlp-14, nlp-47, pghm-1, clc-3, mks-2, R07E5.17, ags-3, nrx-1, vet-1, ifta-2, bbs-1, xbx-4, gasr-8,
rig-5, ifta-1, F47G4.5, C54E4.1, wdr-60, hsp-16.48, F55D10.4, mks-5, dgk-5, E02H4.5, C54G6.2, srg-30, ndk-1, odr-2, dyf-1, rund-1, cnb-1, sbt-1, nrsn-1, M60.6, C18D11.7, C01C4.2, C35E7.11, aqp-12, mfb-1,
K03A1.4, Y102A11A.9, F01E11.3, R01E6.7, F18A11.5, Y56A3A.30, nhr-196, sym-3, Y53G8AM.4, Y48C3A.5, rab-28, K12H6.12, daf-10

Genes expressed here: enriched, WBPaper00061340; WBPaper00065841 (47):
B0034.5, C13G3.1, C31H2.3, C39B10.1, che-12, del-2, dgk-3, dmd-9, droe-4, dyf-5, F11E6.10, F13E6.2, F13H10.9, F27C1.11, F44G4.7, F46B6.9, F46F2.5, glb-29, gpc-1, gtnt-48, ift-74, mapk-15, nex-4, nhr-124, nhr-30,
nlp-3, npr-34, nssp-13, nssp-66, nssp-67, nssp-91, pde-5, R08A2.7, shk-1, sox-4, ssr-2, str-144, sulp-1, T05C12.8, T06G6.3, T13C2.7, T24C4.3, Y43F8C.11, Y69H2.17, ZC487.1, ZK418.10, ZK856.14

Genes expressed here: enriched, WBPaper00065841 (187):
aexr-3, akt-1, B0222.11, B0294.1, B0310.3, bigr-1, C04C3.6, C04F6.7, C05C9.2, C05E11.6, C12D5.4, C12D8.21, C15C7.4, C24B9.3, C25B8.8, C25E10.17, C25H3.15, C27A7.8, C30G12.4, C33B4.4, C33D3.5, C34D1.4, C35A11.2, C38C5.1, C38H2.3,
C54D10.9, cal-4, cdkl-1, ceh-23, che-11, clec-86, cnd-1, col-148, cyp-33B1, D1014.2, daf-28, dct-10, dct-15, F13B12.4, F13H10.5, F19C7.8, F20A1.4, F20G2.6, F23A7.5, F23D12.3, F25B3.4, F25B3.5, F28F9.3, F30H5.5, F32H5.1,
F37C12.14, F47E1.1, F49H12.7, F52D10.4, F54D1.1, F56D2.8, F58E2.11, F59A7.11, fbxa-136, fipr-8, flp-21, flp-6, frpr-16, frpr-9, glb-11, glb-14, H10D12.2, H35N09.1, hen-1, inpp-1, ins-14, ins-18, ins-21, ins-23, ist-1,
K01A12.2, K02D3.1, K04C2.7, K09F5.1, K09H11.6, K10D6.4, K11H12.9, kvs-2, kvs-4, linc-121, linc-158, lsl-1, M02D8.7, M6.4, nep-26, nhr-158, nhr-167, nhr-214, nhr-215, nhr-216, nhr-283, nhr-6, nlp-61, nlp-63, nlp-79,
nlp-91, npr-28, npr-31, npr-36, npr-43, npr-5, nssp-14, nssp-30, nssp-43, nssp-47, nssp-48, nssp-55, ntc-1, ntr-1, nyn-3, oac-47, osta-1, pyt-1, qua-1, R02D3.8, R03H10.2, R06C1.6, R08E5.4, R10H10.4, R12C12.10,
rege-1, scd-2, sra-25, srd-12, srd-14, srd-5, sre-12, sre-14, sre-15, sre-19, srj-8, srj-9, srsx-35, srsx-4, srsx-5, srt-12, srt-24, srt-28, srt-42, srt-44, srt-45, srt-47, srt-50, srt-53, srt-59,
srt-7, srx-15, srx-2, srx-3, srx-41, srx-50, stg-1, str-130, str-147, str-163, str-168, str-83, T05H10.8, T08G5.15, T11B7.2, tank-1, ttr-44, twk-14, tyra-2, W03G1.5, Y38H6C.8, Y41E3.19, Y42A5A.1, Y42H9AR.2, Y48G8AR.2,
Y48G8AR.3, Y53C12B.7, Y55F3C.10, Y57G11C.30, Y62H9A.11, Y62H9A.15, zip-5, ZK121.2, ZK1236.9, ZK418.11, ZK418.2, ZK669.5

Further genes annotated to more specific terms (2):
hda-4 pam-1

Structure: AWCL
Amphid wing cells, neurons having ciliated sheet-like sensory endings closely associated with amphid sheath
Identifier: WBbt:0003827
Parent terms: is a lateral ganglion left neuron; is a AWC; is a head neuron; part of amphid left sensillum
Child terms with annotated genes: amphid process (5)
